Organism: Homo sapiens
Source: Enrichr library Rummagene signatures
Set type: gene sets mined from supplementary tables of open-access papers
Resource: https://rummagene.com/

Labelled up (409):
HHEX, NAMPT, ABT1, BAG2, PLEK, CAP1, RFK, TAOK3, XRRA1, SLC16A1, MBTPS2, TUSC3, RAC2, AIP, GPNMB, WT1, DPP3, BIN2, CAMK1, GNL3, FKBP1C, FKBP1A, PYCARD, GYG1, PNCK,
LRWD1, SPATA9, PRKCB, FKBP4, FAM89B, PRICKLE1, IGF2BP1, SEPTIN9, SLC30A9, SETMAR, BRI3BP, PFN1, HBG2, PRDX1, KSR1, HBZ, PKM, SLC25A13, SOWAHC, ALAS1, RHOC, STMN3, HDDC2, ITM2A, UBE2NL,
REEP6, RPS23, CRYM, AP5S1, ABR, UMPS, UBE2N, ACOT9, GSTP1, SSBP4, TAC3, ARHGDIA, SDHAF1, CKB, KRT13, RELN, POR, SAMSN1, HOMER1, NDRG3, PDE4A, ERRFI1, ZNG1F, EIF2S3, MLLT1,
FNTB, HSP90B1, ATP5MJ, SLC5A6, CRISP2, FDX1, PRKD3, CCDC50, MRPL21, ZFTA, MPDZ, MRPS28, PRKCA, TUBB1, LCP1, DUSP2, CRYAB, PEA15, TIMP3, LAPTM4B, ITPRIPL2, CXXC5, MECOM, PPP1R3C, NOP16,
PRG2, FOXH1, THEM4, TSPAN32, GSTO1, E2F3, LGALS9, SAMHD1, TESPA1, ERO1A, TPTEP2-CSNK1E, GP1BB, PLPP1, CRIM1, PPIB, CCNJL, TRA2A, EXOSC3, HBE1, SOD3, TGFB1, ENO1, TIMP1, ZBTB34, UNC93B1,
PIH1D1, EIF2S3B, PHB1, CSRNP1, AZGP1, MGST1, AKR1B1, ZIC2, TAF1A, RGS2, ZBTB43, PPARD, PLA2G4A, SMN1, MATR3, TSPAN3, MYBBP1A, RNASET2, GEMIN7, GATA5, AIF1, ROR2, EXOSC4, NT5DC2, AURKAIP1,
SNX5, PRDM11, NLRP2, EGLN1, CDCA7, NPEPPS, WDR1, CNN3, EGR1, ACRBP, SYNCRIP, CPED1, CRYBA4, WAS, HIF3A, MRPL17, PTGES2, RCSD1, SCARB1, RHPN2P1, ACTB, DENND5A, GSTT1, LYN, CAVIN2,
MINDY4, PIK3R1, MXRA8, DLC1, GATA2, PCMTD1, BTK, MARS2, TNIK, PDXK, MBOAT7, MRTO4, CHURC1-FNTB, NEFH, SERPINB6, ALG1, PIMREG, SMIM13, LDLRAD3, BAG3, TBC1D4, ACVR1B, TUBB6, MAST4, STON2,
EPB41L5, PXN, PRDX4, PCYT1A, L3HYPDH, HSP90B2P, ALOX12, ASIC4, CD33, SPR, CBFB, MAGED2, PRR13, CLIC1, EPS8L1, GPATCH4, RGS13, ADORA2B, DBI, MIPEP, ANXA2P2, RHPN2, DLK1, TRIB1, SURF6,
MOCOS, LGALS9C, PLN, STX3, ATG10, ZNG1C, HBG1, DNMBP, RAC3, SMN2, CST3, CSNK1E, LEPROTL1, ALG1L2, TNNT2, GORASP2, CD52, THOC2, TGFBR1, STAP1, PUDP, VWCE, COL4A5, TNNI3, ZNG1B,
SH3BGRL3, NXN, NLRP7, LIMD2, ADGRE2, PNKD, SIGLEC6, LGALS9B, DCPH1, TIPARP, RMDN1, PPAT, SLCO4C1, MCAT, RBM19, FABP5, CALM1, SPRY2, ABAT, CYRIA, AXL, P2RX1, PDE3A, S100A10, ID2,
ANKRD39, SLC25A32, CHCHD2P9, ADI1, RAB31, TWSG1, SKP2, STAR, INPP5A, CUL4A, PCGF2, SEMA4C, ADGRE5, TIMM10, ZDHHC16, LGALS1, GPR65, BHLHE40, FILIP1L, CELF2, GNAI1, DUSP7, UQCC5, NCKIPSD, ROBO1,
CD55, SLC38A1, SOCS1, GALE, AREG, FAR2, C2CD4B, DES, YIF1B, PRXL2A, BBIP1, N4BP3, FOXD1, GATC, HSPA4L, CD69, HPGDS, CDKN1C, FHOD1, PDLIM5, EMP2, FAH, PBDC1, GAL, APOOL,
ESRRG, HPDL, RMND1, IL9R, PPP1R14A, PITPNC1, COL23A1, NFIL3, DLG4, NR2F6, APPL1, KLF15, PTGER3, STK10, NABP1, FABP5P3, DAD1, LOX, HS6ST1, PAWR, AVEN, ZNRD2, CAV2, ACAA2, ATP2A3,
TMED5, PPP1R18, TBCB, INKA2, PHF19, MTG1, PINLYP, MAPKAPK3, LAT, IDH3A, SPTSSA, PRMT5, CHCHD2, KRT19, KBTBD8, ECE2, CLEC11A, ENDOG, GALM, ORAI2, CPA3, CTDSP1, MRPL41, RRP9, ANXA2,
KLHL6, MTFP1, SEPTIN10, SLC6A6, ZCCHC17, UBE2E2, IMP3, TOMM5, FAM174B, HPGD, PDLIM1, ARHGAP32, PROSER2, PPP5C, SPAG4, ZNG1E, SPRED1, TBC1D12, NUS1, PMM2, FAM171A1, DNM1, LIN28B, TXNDC17, RRP1B,
RIOK2, ZNG1A, IGF2BP3, TRAF4, PNMT, LRRC59, WNT5B, MAVS, CARMIL1

Set: PMC6120446-peerj-06-5527-s007.xlsx-FL Up-Regulated Xu Et al-Gene Symbol
Study: PMC6120446
